Organism: Homo sapiens
Source: Harmonizome dataset GO Biological Process Annotations 2023
Set type: biological process
Association: gene-biological process associations from curated gene annotations
Measurement: association by literature curation

Genes (30):
- ACTB (actin beta)
- ACTG1 (actin gamma 1)
- CDH5 (cadherin 5)
- CLDN1 (claudin 1)
- CLDN12 (claudin 12)
- CLDN3 (claudin 3)
- CLDN5 (claudin 5)
- DMD (dystrophin)
- ESAM (endothelial cell adhesion molecule)
- F11R (F11 receptor)
- GJA1 (gap junction protein alpha 1)
- GJB6 (gap junction protein beta 6)
- IL6 (interleukin 6)
- ITGB1 (integrin subunit beta 1)
- JAM2 (junctional adhesion molecule 2)
- JAM3 (junctional adhesion molecule 3)
- LAMA2 (laminin subunit alpha 2)
- LAMC1 (laminin subunit gamma 1)
- LSR (lipolysis stimulated lipoprotein receptor)
- MBL2 (mannose binding lectin 2)
- MFSD2A (MFSD2 lysolipid transporter A, lysophospholipid)
- OCLN (occludin)
- PECAM1 (platelet and endothelial cell adhesion molecule 1)
- SLC12A2 (solute carrier family 12 member 2)
- SLC1A1 (solute carrier family 1 member 1)
- TJP1 (tight junction protein 1)
- TJP2 (tight junction protein 2)
- TJP3 (tight junction protein 3)
- VCL (vinculin)
- WNK3 (WNK lysine deficient protein kinase 3)

Set: maintenance of blood-brain barrier
Preserving the permeability barrier between the blood and the brain in a stable functional or structural state. The cells in the brain are packed tightly together preventing the passage of most molecules from the blood into the brain. Only lipid soluble molecules or those that are actively transported can pass through the blood-brain barrier. (Gene Ontology, GO_0035633)
Link: http://amigo.geneontology.org/amigo/term/GO_0035633
